Gene list: Fetal Development-L2-Spleen-Vascular Endothelial Cells
Species: Homo sapiens
Database: Enrichr library Azimuth 2023
Set type: marker genes of a cell type
Resource: https://azimuth.hubmapconsortium.org/

Genes (9):
- PTPRB (protein tyrosine phosphatase receptor type B)
- HBA2 (hemoglobin subunit alpha 2)
- FGF12 (fibroblast growth factor 12)
- APLNR (apelin receptor)
- HBG2 (hemoglobin subunit gamma 2)
- TGFBR3 (transforming growth factor beta receptor 3)
- LDB2 (LIM domain binding 2)
- SNTG1 (syntrophin gamma 1)
- DYSF (dysferlin)
